# cellular response to freezing

Organism: Mus musculus
Source: Gene Ontology annotations
Aspect: biological process
Evidence codes: IGI genetic interaction

Any process that results in a change in state or activity of a cell (in terms of movement, secretion, enzyme production, gene expression, etc.) as a result of a freezing stimulus, temperatures below 0 degrees Celsius.

Genes annotated directly (1):
- Abraxas2 (BRISC complex subunit): acts upstream of or within, IGI with Atf4 PMID:22974638

Identifier: GO:0071497
Parent terms: is a response to freezing; is a cellular response to cold
